# Herpes Simplex Encephalitis 7

Organism: Rattus norvegicus
Source: Rat Genome Database disease ontology annotations
Evidence codes: ISO sequence orthology

Genes annotated directly (1):
- Irf3 (interferon regulatory factor 3): ISO from ClinVar PMID:25741868 | susceptibility, ISO from OMIM

Identifier: DOID:9000840
Synonyms: IIAE7
Parent terms: is a Herpes Simplex Encephalitis
